Organism: Caenorhabditis elegans
Source: Gene Ontology annotations
Aspect: molecular function
Evidence codes: IBA biological aspect of ancestor

Genes annotated directly (1):
- acox-3: enables, IBA

GO term: pristanoyl-CoA oxidase activity
Catalysis of the reaction: (2S)-pristanoyl-CoA + O2 = (2E)-pristenoyl-CoA + H2O2.
Identifier: GO:0016402
Parent terms: is a acyl-CoA oxidase activity
